Relations of Homo sapiens GPR183 in curated interaction databases, through Pathway Commons

GPR183 interacts with ACBD3 (BioGRID) [PMID 33961781]; AMIGO1 (IntAct/BioGRID) [PMID 26186194, 28514442]; ARHGAP29 (IntAct/BioGRID) [PMID 26186194, 28514442, 33961781]; BZW2 (BioGRID) [PMID 26186194]; CWC22 (IntAct/BioGRID) [PMID 26186194, 28514442, 33961781]; EIF2B1 (IntAct/BioGRID) [PMID 26186194, 28514442, 33961781]; EIF2B2 (IntAct/BioGRID) [PMID 26186194, 28514442, 33961781]; EIF2B3 (IntAct/BioGRID) [PMID 26186194, 28514442, 33961781]; EIF2B4 (IntAct/BioGRID) [PMID 26186194, 28514442, 33961781]; EIF2B5 (IntAct/BioGRID) [PMID 26186194, 28514442, 33961781]; FAM193B (BioGRID) [PMID 26186194]; GPC1 (IntAct/BioGRID) [PMID 26186194, 28514442, 33961781]; GPC3 (IntAct/BioGRID) [PMID 26186194, 28514442, 33961781]; GPC4 (IntAct/BioGRID) [PMID 26186194, 28514442, 33961781]; GPC6 (IntAct/BioGRID) [PMID 26186194, 28514442, 33961781]; GRK6 (IntAct/BioGRID) [PMID 26186194, 28514442, 33961781]; IPO9 (BioGRID) [PMID 33961781]; ITPRIPL1 (IntAct/BioGRID) [PMID 26186194, 28514442, 33961781]; LRRC8A (BioGRID) [PMID 26186194]; MTA1 (IntAct/BioGRID/HPRD) [PMID 16169070]; NID2 (IntAct/BioGRID) [PMID 26186194, 28514442]; NRP1 (IntAct/BioGRID) [PMID 26186194, 28514442, 33961781]; NRXN3 (IntAct/BioGRID) [PMID 26186194, 28514442, 33961781]; ORMDL2 (IntAct/BioGRID) [PMID 26186194, 28514442, 33961781]; OSBPL8 (IntAct/BioGRID) [PMID 26186194, 28514442, 33961781].
GPR183 interacts with SDC2 (IntAct/BioGRID) [PMID 26186194, 28514442, 33961781]; SDC4 (IntAct/BioGRID) [PMID 28514442, 33961781]; SEC62 (BioGRID) [PMID 26186194, 33961781]; SEC63 (BioGRID) [PMID 26186194]; SMDT1 (IntAct/BioGRID) [PMID 26186194, 28514442]; STAG1 (IntAct/BioGRID) [PMID 26186194, 28514442, 33961781]; STAG2 (IntAct/BioGRID) [PMID 26186194, 28514442, 33961781]; TGFBR3 (IntAct/BioGRID) [PMID 26186194, 28514442, 33961781]; TMED8 (IntAct/BioGRID) [PMID 26186194, 28514442, 33961781]; TMEFF1 (IntAct/BioGRID) [PMID 26186194, 28514442, 33961781]; TSHZ3 (IntAct/BioGRID) [PMID 26186194, 28514442, 33961781]; VAMP3 (IntAct/BioGRID) [PMID 26186194, 28514442].